submandibular gland
Rattus norvegicus, TISSUES (Jensen lab), knowledge channel; confidence from 1 to 5

One of the three chief, paired salivary glands, predominantly serous, lying partly above and partly below the posterior half of the base of the mandible.

Identifier: BTO:0001316
Parent terms: is a salivary gland
Aspect: BrendaTissueOBO

Genes annotated directly: confidence 4, UniProtKB-RC (5):
Aqp5, Klk1c10, Smr3b, Cyss, Klk1
